# negative regulation of transcription by RNA polymerase I

Organism: Aspergillus nidulans FGSC A4
Source: Gene Ontology annotations
Aspect: biological process
Evidence codes: IEA electronic annotation

Any process that stops, prevents, or reduces the frequency, rate or extent of transcription mediated by RNA polymerase I.

Genes annotated directly (1):
- cdcA (phosphoprotein phosphatase CDC14): involved in, IEA

Further genes annotated to more specific terms (1):
- spt4 (transcription elongation factor SPT4)

Identifier: GO:0016479
Synonyms: down regulation of transcription from RNA polymerase I promoter; down-regulation of transcription from RNA polymerase I promoter; downregulation of transcription from RNA polymerase I promoter; negative regulation of transcription from Pol I promoter; negative regulation of transcription from RNA polymerase I promoter
Parent terms: is a regulation of transcription by RNA polymerase I; is a negative regulation of DNA-templated transcription
Regulates: negatively regulates transcription by RNA polymerase I
Child terms with annotated genes: negative regulation of transcription elongation by RNA polymerase I (1)
